Cell type: CD4+ T cell, Brain
Species: Homo sapiens
Database: CellMarker 2.0
Cell Ontology: CL:0000624
Papers: Multiplexed imaging of immune cells in staged multiple sclerosis lesions by mass cytometry. eLife 2019 (PMID 31368890) | Association of TIM-1 (T-Cell Immunoglobulin and Mucin Domain 1) With Incidence of Stroke. Arteriosclerosis, thrombosis, and vascular biology 2020 (PMID 32460577) | Deep learning-based cell composition analysis from tissue expression profiles. Science advances 2020 (PMID 32832661) | Variant-to-Gene-Mapping Analyses Reveal a Role for the Hypothalamus in Genetic Susceptibility to Inflammatory Bowel Disease. Cellular and molecular gastroenterology and hepatology 2020 (PMID 33069917) | Single-cell RNA sequencing reveals B cell-related molecular biomarkers for Alzheimer's disease. Experimental & molecular medicine 2021 (PMID 34880454)
Tissue: Brain
Condition: normal

Marker genes (31):
- ACO2 (aconitase 2): experiment (PMID 33069917)
- ASCC2 (activating signal cointegrator 1 complex subunit 2): experiment (PMID 33069917)
- CARINH (colitis associated IRF1 antisense regulator of intestinal homeostasis): reported as C5orf56; experiment (PMID 33069917)
- CBLL1 (Cbl proto-oncogene like 1): experiment (PMID 33069917)
- CD3: experiment (PMID 31368890)
- CD3D (CD3 delta subunit of T-cell receptor complex): experiment (PMID 34880454)
- CD3E (CD3 epsilon subunit of T-cell receptor complex): experiment (PMID 34880454)
- CD3G (CD3 gamma subunit of T-cell receptor complex): experiment (PMID 34880454)
- CD4 (CD4 molecule): experiment (PMID 31368890, 34880454)
- CD6 (CD6 molecule): experiment (PMID 33069917)
- CDH3 (cadherin 3): experiment (PMID 33069917)
- CEBPG (CCAAT enhancer binding protein gamma): experiment (PMID 33069917)
- COG5 (component of oligomeric golgi complex 5): experiment (PMID 33069917)
- CUL2 (cullin 2): experiment (PMID 33069917)
- DAG1 (dystroglycan 1): experiment (PMID 33069917)
- DLD (dihydrolipoamide dehydrogenase): experiment (PMID 33069917)
- DOCK7 (dedicator of cytokinesis 7): experiment (PMID 33069917)
- DUS4L (dihydrouridine synthase 4 like): experiment (PMID 33069917)
- FNDC3A (fibronectin type III domain containing 3A): experiment (PMID 33069917)
- FOXD1 (forkhead box D1): experiment (PMID 33069917)
- GDF9 (growth differentiation factor 9): experiment (PMID 33069917)
- GNPDA1 (glucosamine-6-phosphate deaminase 1): experiment (PMID 33069917)
- HAVCR1 (hepatitis A virus cellular receptor 1): reported as TIM-1; experiment (PMID 32460577)
- HOXA-AS2 (HOXA cluster antisense RNA 2): experiment (PMID 33069917)
- HOXA-AS3 (HOXA cluster antisense RNA 3): experiment (PMID 33069917)
- HOXA3 (homeobox A3): experiment (PMID 33069917)
- HOXA5 (homeobox A5): experiment (PMID 33069917)
- IL7R (interleukin 7 receptor): review (PMID 32832661)
- INAVA (innate immunity activator): reported as C1orf106; experiment (PMID 33069917)
- PRXL2A (peroxiredoxin like 2A): reported as FAM213A; experiment (PMID 33069917)
- PTPRC (protein tyrosine phosphatase receptor type C): reported as CD45; experiment (PMID 31368890)
